Organism: Homo sapiens
Source: Gene Ontology annotations
Aspect: biological process
Evidence codes: IDA direct assay; IEA electronic annotation; IGI genetic interaction; IMP mutant phenotype; ISS sequence or structural similarity; NAS non-traceable author statement

Genes annotated directly (14):
- CARMIL2 (capping protein regulator and myosin 1 linker 2): involved in, IDA PMID:26466680; IDA PMID:26578515
- CLASP1 (cytoplasmic linker associated protein 1): involved in, IMP (occurs in epithelial cell; occurs in focal adhesion) PMID:24859005; IEA
- CLASP2 (cytoplasmic linker associated protein 2): involved in, IMP (occurs in epithelial cell; occurs in focal adhesion) PMID:24859005; IEA
- DDR2 (discoidin domain receptor tyrosine kinase 2): involved in, ISS; IEA
- FSCN1 (fascin actin-bundling protein 1): involved in, IDA PMID:20137952
- HPSE (heparanase): involved in, NAS PMID:25732677
- IL6 (interleukin 6): involved in, IMP PMID:26587789
- MELTF (melanotransferrin): involved in, IDA PMID:16713448
- MIR205 (microRNA 205): acts upstream of, ISS (occurs in abdominal aorta)
- PDPN (podoplanin): involved in, IDA PMID:25486435
- PLAU (plasminogen activator, urokinase): involved in, IDA PMID:1829461
- PLAUR (plasminogen activator, urokinase receptor): involved in, IDA PMID:1829461
- STAT3 (signal transducer and activator of transcription 3): acts upstream of, IGI with RNAcentral:URS00003768C5_9606 PMID:23820254
- TGFB2 (transforming growth factor beta 2): involved in, IEA

Complexes and other annotated entities (1):
- Heparanase complex: involved in, NAS PMID:25732677

GO term: positive regulation of extracellular matrix disassembly
Any process that increases the rate, frequency or extent of extracellular matrix disassembly. Extracellular matrix disassembly is a process that results in the breakdown of the extracellular matrix.
Identifier: GO:0090091
Parent terms: is a regulation of extracellular matrix disassembly; is a positive regulation of extracellular matrix organization
Regulates: positively regulates extracellular matrix disassembly
